GO term: positive regulation of cell cycle process
Species: Mus musculus
Database: Gene Ontology annotations
Description: Any process that increases the rate, frequency or extent of a cellular process that is involved in the progression of biochemical and morphological phases and events that occur in a cell during successive cell replication or nuclear replication events.
Identifier: GO:0090068
Parent terms: is a regulation of cell cycle process; is a positive regulation of cell cycle
Regulates: positively regulates cell cycle process
Child terms with annotated genes: positive regulation of nuclear cell cycle DNA replication (6); positive regulation of centrosome duplication (6); positive regulation of cytokinesis (47); positive regulation of DNA endoreduplication (2); positive regulation of meiotic nuclear division (22); positive regulation of mitotic nuclear division (50); positive regulation of sister chromatid cohesion (12); positive regulation of centriole replication (11); positive regulation of mitotic centrosome separation (3); positive regulation of chromosome segregation (31); positive regulation of G0 to G1 transition (8); positive regulation of mitotic cell cycle spindle assembly checkpoint (11); positive regulation of cell cycle phase transition (120); positive regulation of meiotic DNA double-strand break formation (1); positive regulation of G1 to G0 transition (1); positive regulation of mitotic DNA damage checkpoint (1); positive regulation of synaptonemal complex assembly (1); positive regulation of mitotic nuclear envelope disassembly (1); positive regulation of chromosome separation (33); positive regulation of spindle assembly (8)
Aspect: biological process
Evidence codes: IEA electronic annotation; ISO sequence orthology; ISS sequence or structural similarity

Genes annotated directly (8):
- Lef1 (lymphoid enhancer binding factor 1): involved in, ISO
- Nudt16 (nudix hydrolase 16): involved in, ISS; ISO
- Usp19 (ubiquitin specific peptidase 19): involved in, ISS; ISO
- Tbx20 (T-box 20): involved in, ISO; IEA
- Rcc1 (regulator of chromosome condensation 1): involved in, IEA; ISO
- Igf1r (insulin-like growth factor I receptor): involved in, IEA
- Prmt6 (protein arginine N-methyltransferase 6): involved in, IEA; ISO
- Cep120 (centrosomal protein 120): involved in, IEA

Further genes annotated to more specific terms (272):
Kif14, Sstr5, Dazl, Wiz, Stox1, Rab11fip4, Kat2b, Cul4a, Akt1, Mta3, 1810009A15Rik, Cdc73, Eif4g3, Plk1, Epgn, Ncaph, Ooep, Rcc2, Egfr, Rad51b, Usp44, Kcnn4, Ncapg2, E2f7, Cdc14a,
Ube2c, Gen1, Ncapd3, Aurkb, Atad5, Fgf10, Cpsf3, Mir124a-3, Smc6, Pkn2, Camk2d, Tas2r102, Dync1h1, Cdc16, Rptor, Insr, Plrg1, Kmt2e, Cul3, Wnk1, Camk2b, Cdc14b, Drd2, Slf2, Ndc80,
Spast, Cdc23, Anapc5, Slf1, Gpsm2, Ccne1, Cdc25b, Rad51c, Il1a, Anapc11, Smarcd3, Prkce, Spag5, E2f8, Gipc1, Fbxo5, Bub1, Plk4, Rad18, Lsm10, Msx1, Ube2e2, Dbf4, Ncapg, Atrx,
Rab11a, Ska1, Poldip2, Tgfb1, Stra8, Ddr2, Xrcc3, Racgap1, Pdgfrb, Cul4b, Ppp1r35, Map3k20, Chek2, Sgo2a, Cspp1, Nsfl1c, Prap1, Ect2, Pbx1, Ezh2, Macroh2a1, Adam17, Tert, Phip, Map10,
Tbx1, Numa1, Cyp1a1, App, Ubxn2b, Cpap, Trp63, Orc1, Ccdc15, Arf6, Cenpe, Rxfp3, Kif23, Birc5, Npr2, Pkp4, Met, Cdk4, Paf1, Sass6, Dync1li1, Prdm9, Pdgfb, Pebp1, Mblac1,
Ppp1r10, Fgf8, Rb1, Cdc42, Fen1, Exoc7, Sin3a, Klhl18, Pim1, Cdc25c, Rad21, Apex1, Lmnb1, Wnt4, Hoxa13, Kcna5, Poc1a, Stxbp4, Sfpq, Rhoa, Larp7, Med1, Nup62, Mtbp, Rdx,
Ccnd2, Cxcr5, Aif1, Hnrnpu, Kif20b, Svil, Cd28, Wnt10b, Cdc6, Gja1, Wnt5a, Cdk1, Stil, Tas2r121, Mdm2, Rrm2b, Brd4, Smc4, Ino80, Tpr, Ska3, Tbx2, Pagr1a, Cdc7, Ncapd2,
Poc1b, Rhno1, Cdc20, Ankrd31, Anapc7, Mepce, Crebbp, Wee1, Tas2r124, Mir124a-1, Edn1, Egf, Becn1, Ddx11, Ins1, Rock2, Mrgprb2, Tfdp1, Ccne2, Piwil2, Hspa2, Sphk1, Lrp5, Ccnb1, Ankrd17,
Mrgprb1, Lsm11, Nsmce2, Anxa1, Sh2b1, Ube2b, Ccnd3, Ncaph2, Cdca8, Tgfa, Npm1, Csf1r, Cit, Pkp3, Eif4g1, Mad1l1, Cdc25a, Incenp, Meiosin, Sirt2, Rgcc, Ccn2, Ccnd1, Plcg2, Drd3,
Smc5, Kif3b, Cep295, Npm2, Gli1, Neurog1, Kat5, Mir124a-2, Rrm2, Edn3, Ins2, Sack1d, Sox15, Azin1, Dtl, Btc, Nusap1, Smpd3, Mad2l1, Vps4b, Chmp3, Il1b, Ereg, Mad2l1bp, Ranbp1,
Cenpv, Plcb1, Adamts1, Tnf, Msx2, Plscr1, Ddx3x, Rad51ap1, Igf1, Dmrt1, Tas1r2, Redic1, Chek1, Igf2, Anp32b, Rab11fip3, Tmod3, Fgfr1, Smc2, Dyrk3, Mapk15, Rrm1
